GO term: glomerulus development
Species: Danio rerio
Database: Gene Ontology annotations
Description: The progression of the glomerulus over time from its initial formation until its mature state. The glomerulus is a capillary tuft which forms a close network with the visceral epithelium (podocytes) and the mesangium to form the filtration barrier and is surrounded by Bowman's capsule in nephrons of the vertebrate kidney. The glomerulus is part of the nephron and is restricted to one body segment.
Identifier: GO:0032835
Synonyms: glomerular development
Parent terms: is a animal gross anatomical part developmental process; part of nephron development
Child terms with annotated genes: glomerular basement membrane development (10); pronephric glomerulus development (21); glomerular epithelium development (24); glomerulus vasculature development (3); glomerulus morphogenesis (11); metanephric glomerulus development (1)
Aspect: biological process
Evidence codes: IGI genetic interaction; IMP mutant phenotype; ISS sequence or structural similarity

Genes annotated directly (13):
- cd2ap (CD2 associated protein): acts upstream of or within, IMP PMID:17699558
- thsd7aa (thrombospondin, type I, domain containing 7Aa): acts upstream of or within, IMP PMID:28814510
- elmo3 (engulfment and cell motility 3): acts upstream of or within, IMP PMID:35874819
- myo1ea (myosin IEa): acts upstream of or within, IGI with ZFIN:ZDB-MRPHLNO-131014-2, ZFIN:ZDB-MRPHLNO-131014-3 PMID:23977349
- myo1cb (myosin Ic, paralog b): acts upstream of or within, IMP PMID:23715127
- myo1ca (myosin Ic, paralog a): acts upstream of or within, IMP PMID:23715127
- elmo2 (engulfment and cell motility 2): acts upstream of or within, IMP PMID:35874819
- tmem63c (transmembrane protein 63C): acts upstream of or within, IMP PMID:30900988
- shha (sonic hedgehog signaling molecule a): acts upstream of or within, IMP PMID:10885753
- myh9a (myosin, heavy chain 9a, non-muscle): acts upstream of or within, IMP PMID:21849970; IMP PMID:26147622
- elmo1 (engulfment and cell motility 1 (ced-12 homolog, C. elegans)): acts upstream of or within, IMP PMID:35874819
- apol1 (apolipoprotein L1): acts upstream of or within, IMP PMID:26147622
- tcf21 (transcription factor 21): involved in, ISS

Further genes annotated to more specific terms (41):
anln, brca2, celsr3, clvs2, col17a1a, col18a1a, col4a3, col4a4, coq8b, foxc1a, gla, glcci1b, hand2, inf2, iqgap2, kank2, kirrel2, kmo, lmx1bb, mafba, magi2a, mdm2, mpped2, nphp4, nphs1,
npnta, osr1, p4htmb, pdgfrb, ponzr1, prkceb, shroom3, slc43a1a, srgap2, tbxta, tdgf1, tmem218, tmem234, tyro3, usp40, vcana
